Gene list: wolman disease
Species: Homo sapiens
Database: Harmonizome dataset DISEASES Text-mining Gene-Disease Association Evidence Scores
Set type: disease
Association: gene-disease associations from automated text-mining of biomedical literature
Measurement: association by text-mining

Genes (33):
LIPA, SPIC, SLC75A1, MRC1, ALDH4A1, CD5L, M6PR, LIPG, MAFB, NAGLU, CEL, IFT122, NPC2, STAR, EPGN, HMGCR, SLC17A5, PNLIP, CHIT1, NPC1, LIG3, LAMP1, CDKN1C, MMP12, GOT1,
ABCA1, APOB, GOT2, LPA, CD33, APOE, MB, TSPO
